hindbrain tangential cell migration (GO:0021934)
Mus musculus, miEAA, GO Annotations indirect mature

microRNAs (14):
- mmu-miR-1192
- mmu-miR-185-5p
- mmu-miR-204-5p
- mmu-miR-26a-5p
- mmu-miR-3065-5p
- mmu-miR-329-3p
- mmu-miR-3473a
- mmu-miR-362-3p
- mmu-miR-495-3p
- mmu-miR-541-5p
- mmu-miR-598-3p
- mmu-miR-743a-3p
- mmu-miR-743b-3p
- mmu-miR-882
